RBM12
Homo sapiens, Enrichr library BioPlex 2017

Set type: proteins that physically interact with the named protein or belong to its complex
Resource: http://bioplex.hms.harvard.edu/

Genes (15):
- CCDC83 (coiled-coil domain containing 83)
- CIRSR (corepressor of RBPJ and splicing regulator)
- CNTF (ciliary neurotrophic factor)
- CYP1A1 (cytochrome P450 family 1 subfamily A member 1)
- FGB (fibrinogen beta chain)
- GAS2L1 (growth arrest specific 2 like 1)
- GSTO2 (glutathione S-transferase omega 2)
- GTF2E2 (general transcription factor IIE subunit 2)
- KLHL20 (kelch like family member 20)
- MRPS11 (mitochondrial ribosomal protein S11)
- NAT16 (N-acetyltransferase 16 (putative))
- SNRNP27 (small nuclear ribonucleoprotein U4/U6.U5 subunit 27)
- TMA16 (translation machinery associated 16 homolog)
- USP47 (ubiquitin specific peptidase 47)
- WRAP73 (WD repeat containing, antisense to TP73)
